interleukin-13 receptor complex
Sus scrofa, Gene Ontology annotations

A protein complex that binds interleukin-13; consists of two chains, interleukin-13 receptor alpha1 chain and interleukin-4 receptor alpha chain.

Identifier: GO:0005898
Synonyms: IL-13 receptor complex
Parent terms: is a plasma membrane signaling receptor complex
Aspect: cellular component
Evidence codes: IEA electronic annotation

Genes annotated directly (3):
- IL4R (interleukin 4 receptor): part of, IEA
- IL13 (interleukin 13): part of, IEA
- IL13RA1 (interleukin 13 receptor subunit alpha 1): part of, IEA
